Relations of Homo sapiens CHMP1A in curated interaction databases, through Pathway Commons

CHMP1A interacts with AHR (BioGRID) [PMID 33961781]; ANKRD49 (BioGRID) [PMID 33961781]; ATP5PB (BioGRID) [PMID 33961781]; ATP6V1A (IntAct) [PMID 21674799]; ATP6V1B1 (BioGRID) [PMID 21674799]; BBS1 (BioGRID) [PMID 33961781]; BCAR1 (BioGRID) [PMID 33001583]; BMI1 (IntAct) [PMID 34316702]; BROX (IntAct/BioGRID) [PMID 28514442]; BTF3 (BioGRID) [PMID 33644029]; C14orf119 (IntAct/BioGRID) [PMID 32296183]; CAB39L (BioGRID) [PMID 33961781]; CALM1 (BioGRID) [PMID 33961781]; CALM2 (BioGRID) [PMID 33961781]; CALM3 (BioGRID) [PMID 33961781]; CES2 (BioGRID) [PMID 33961781]; CGAS (BioGRID) [PMID 30471916]; CHMP1B (IntAct/BioGRID/HPRD) [PMID 14505570, 16730941, 33961781]; CHMP2A (BioGRID) [PMID 35831314]; CHMP2B (BioGRID) [PMID 35831314]; CHMP3 (BioGRID) [PMID 35831314]; CHMP4A (BioGRID) [PMID 35831314]; CHMP4B (IntAct/BioGRID) [PMID 26496610, 35831314]; CHMP5 (IntAct/BioGRID) [PMID 28514442, 33961781, 35831314]; CLTB (BioGRID) [PMID 35271311].
CHMP1A interacts with CLTC (IntAct/BioGRID) [PMID 26496610]; DDIT4L (IntAct/BioGRID) [PMID 32296183]; DLX6 (BioGRID) [PMID 33961781]; EFTUD2 (BioGRID) [PMID 28515276]; ENG (IntAct/BioGRID) [PMID 31540324]; ESR2 (BioGRID) [PMID 29509190]; EXOSC9 (IntAct) [PMID 16730941]; EZH1 (BioGRID) [PMID 33961781]; FBXL18 (BioGRID) [PMID 22939629]; FCGRT (BioGRID) [PMID 33961781]; FGB (BioGRID) [PMID 33961781]; FOXA1 (BioGRID) [PMID 30572598]; GATA4 (BioGRID) [PMID 35182466]; GOLT1B (IntAct/BioGRID) [PMID 26496610]; GORASP2 (IntAct/BioGRID) [PMID 32296183]; GPX7 (IntAct/BioGRID) [PMID 28514442]; HDLBP (BioGRID) [PMID 36244648]; HEY2 (IntAct/BioGRID) [PMID 28514442, 33961781]; HMGN2 (IntAct/BioGRID) [PMID 28514442, 33961781]; HNRNPA2B1 (BioGRID) [PMID 35271311]; HTT (IntAct) [PMID 32814053]; IST1 (IntAct/BioGRID) [PMID 26186194, 28514442, 32296183, 33961781]; LHX4 (IntAct/BioGRID) [PMID 26186194, 28514442, 33961781]; LNPK (IntAct/BioGRID/HPRD) [PMID 17353931]; MAPT (IntAct) [PMID 35063084].
CHMP1A interacts with MAX (BioGRID) [PMID 33961781]; MCM2 (BioGRID) [PMID 25963833]; MECP2 (IntAct/BioGRID) [PMID 28514442, 33961781]; MEOX1 (IntAct/BioGRID) [PMID 26186194, 28514442, 33961781]; MEOX2 (BioGRID) [PMID 33961781]; MILR1 (BioGRID) [PMID 33961781]; MITD1 (IntAct/BioGRID) [PMID 32296183]; MND1 (BioGRID) [PMID 33961781]; MOV10 (BioGRID) [PMID 22658674]; MRPL38 (BioGRID) [PMID 33961781]; MRPS18C (BioGRID) [PMID 33961781]; NF2 (BioGRID) [PMID 26549023]; NR1I2 (BioGRID) [PMID 15604093]; NXF1 (BioGRID) [PMID 22658674]; OAS3 (BioGRID) [PMID 22939629]; PHKA2 (BioGRID) [PMID 33961781]; PIAS2 (IntAct) [PMID 16730941]; PLEKHA4 (BioGRID) [PMID 31091453]; PNPLA1 (BioGRID) [PMID 33961781]; POLE3 (BioGRID) [PMID 33961781]; POLR3K (BioGRID) [PMID 33961781]; PSEN1 (IntAct/BioGRID) [PMID 25959826]; PSMA1 (IntAct/BioGRID) [PMID 32296183]; PTGES2 (BioGRID) [PMID 33961781]; PYHIN1 (BioGRID) [PMID 28077445].
CHMP1A interacts with RAB5C (IntAct/BioGRID) [PMID 26496610]; RAB7A (IntAct/BioGRID) [PMID 26496610]; RAF1 (BioGRID) [PMID 36244648]; RNF31 (BioGRID) [PMID 33961781]; RPS14P3 (BioGRID) [PMID 33961781]; SDCBP (IntAct/BioGRID) [PMID 32296183]; SIX2 (IntAct/BioGRID) [PMID 28514442, 33961781]; SNCA (IntAct) [PMID 32814053]; SPRTN (BioGRID) [PMID 33961781]; STAMBP (IntAct/DIP/BioGRID/HPRD) [PMID 16730941, 16760479, 17711858, 21827950, 21988832, 26186194 and 2 more]; STRN3 (BioGRID) [PMID 33961781]; TAX1BP1 (BioGRID) [PMID 33545068]; TFG (IntAct/BioGRID) [PMID 26496610]; TPX2 (BioGRID) [PMID 33961781]; TXN2 (IntAct/BioGRID) [PMID 32296183]; UBC (IntAct) [PMID 26496610]; UBE2I (IntAct/BioGRID/HPRD) [PMID 16730941]; UNC45A (BioGRID) [PMID 33961781]; USP54 (IntAct) [PMID 19302785]; USP8 (IntAct/BioGRID) [PMID 17711858, 19302785]; VPS4A (IntAct/DIP/BioGRID/HPRD) [PMID 11559748, 14505570, 16730941, 17928862, 33961781, 35271311]; VPS4B (IntAct/DIP/BioGRID/HPRD) [PMID 14505570, 17928862, 32296183]; VSX2 (IntAct/BioGRID) [PMID 26186194, 28514442, 33961781]; VTA1 (IntAct/BioGRID) [PMID 32296183, 33961781]; WWP2 (BioGRID) [PMID 31048545].
CHMP1A interacts with YES1 (IntAct/BioGRID) [PMID 32296183]; ZBTB2 (BioGRID) [PMID 33961781]; ZDHHC17 (IntAct/BioGRID) [PMID 24705354]; ZNF524 (IntAct/BioGRID) [PMID 26186194, 28514442, 33961781]; ZNF8 (BioGRID) [PMID 33961781]; ZRANB1 (BioGRID) [PMID 35944360].
CHMP1A is in a complex with CHMP1B (IntAct/CORUM) [PMID 14519844, 14681455, 24034610, 24456136, 25150593, 26775243]; CHMP2A (IntAct/CORUM) [PMID 14519844, 14681455, 24034610, 24456136, 25150593, 26775243]; CHMP2B (IntAct/CORUM) [PMID 14519844, 14681455, 24034610, 24456136, 25150593, 26775243]; CHMP3 (IntAct/CORUM) [PMID 14519844, 14681455, 24034610, 24456136, 25150593, 26775243]; CHMP4A (IntAct/CORUM) [PMID 14519844, 14681455, 24034610, 24456136, 25150593, 26775243]; CHMP4B (IntAct/CORUM) [PMID 14519844, 14681455, 24034610, 24456136, 25150593, 26775243]; CHMP4C (IntAct/CORUM) [PMID 14519844, 14681455, 24034610, 24456136, 25150593, 26775243]; CHMP5 (IntAct/CORUM) [PMID 14519844, 14681455, 24034610, 24456136, 25150593, 26775243]; CHMP6 (IntAct/CORUM) [PMID 14519844, 14681455, 24034610, 24456136, 25150593, 26775243]; CHMP7 (IntAct) [PMID 14681455, 24034610, 24456136, 25150593, 26775243].